# Progressive neurologic deterioration

Organism: Homo sapiens
Source: Human Phenotype Ontology gene annotations

Genes with this phenotype in their diseases (59):
- ALDH18A1 (aldehyde dehydrogenase 18 family member A1): Autosomal dominant spastic paraplegia type 9B (ORPHA:447757, frequent)
- ALDH3A2 (aldehyde dehydrogenase 3 family member A2): Sjögren-Larsson syndrome (ORPHA:816, very rare)
- ATP1A2 (ATPase Na+/K+ transporting subunit alpha 2): Alternating hemiplegia of childhood (ORPHA:2131, occasional)
- ATP1A3 (ATPase Na+/K+ transporting subunit alpha 3): Alternating hemiplegia of childhood (ORPHA:2131, occasional)
- CACNA1A (calcium voltage-gated channel subunit alpha1 A): Alternating hemiplegia of childhood (ORPHA:2131, occasional)
- CERS1 (ceramide synthase 1): progressive myoclonic epilepsy type 8 (OMIM:616230, 4/4)
- CMPK2 (cytidine/uridine monophosphate kinase 2): Bilateral striopallidodentate calcinosis (ORPHA:1980, frequent)
- CTNS (cystinosin, lysosomal cystine transporter): nephropathic cystinosis (OMIM:219800)
- CYC1 (cytochrome c1): mitochondrial complex III deficiency nuclear type 6 (OMIM:615453, 1/2)
- EIF2B5 (eukaryotic translation initiation factor 2B subunit epsilon): leukoencephalopathy with vanishing white matter 5 (OMIM:620315, 4/4)
- EPM2A (EPM2A glucan phosphatase, laforin): myoclonic epilepsy of Lafora 1 (OMIM:254780)
- ERCC6 (ERCC excision repair 6, chromatin remodeling factor): cerebrooculofacioskeletal syndrome 1 (OMIM:214150, 1/3); Cockayne syndrome type 3 (ORPHA:90324, occasional)
- ERCC8 (ERCC excision repair 8, CSA ubiquitin ligase complex subunit): Cockayne syndrome type 3 (ORPHA:90324, occasional)
- GALC (galactosylceramidase): Adult Krabbe disease (ORPHA:206448, occasional); Infantile Krabbe disease (ORPHA:206436, very frequent)
- GBA1 (glucosylceramidase beta 1): Gaucher disease perinatal lethal (OMIM:608013); Gaucher disease type II (OMIM:230900); Gaucher disease type III (OMIM:231000)
- GCH1 (GTP cyclohydrolase 1): GTP cyclohydrolase I deficiency with hyperphenylalaninemia (OMIM:233910)
- HEPACAM (hepatic and glial cell adhesion molecule): megalencephalic leukoencephalopathy with subcortical cysts 2A (OMIM:613925)
- HIBCH (3-hydroxyisobutyryl-CoA hydrolase): Neurodegeneration due to 3-hydroxyisobutyryl-CoA hydrolase deficiency (ORPHA:88639, very frequent)
- HNF4A (hepatocyte nuclear factor 4 alpha): Congenital hyperinsulinism due to HNF4A deficiency (ORPHA:263455, frequent)
- HSD17B10 (hydroxysteroid 17-beta dehydrogenase 10): HSD10 mitochondrial disease (OMIM:300438, 4/5)
- IARS2 (isoleucyl-tRNA synthetase 2, mitochondrial): Leigh syndrome (ORPHA:506, frequent)
- IDUA (alpha-L-iduronidase): Hurler syndrome (OMIM:607014)
- ITM2B (integral membrane protein 2B): ABri amyloidosis (OMIM:176500)
- JAM2 (junctional adhesion molecule 2): Bilateral striopallidodentate calcinosis (ORPHA:1980, frequent)
- KARS1 (lysyl-tRNA synthetase 1): DEAFNESS, CONGENITAL, AND ADULT-ONSET PROGRESSIVE LEUKOENCEPHALOPATHY (OMIM:619196, 1/1)
- LRPPRC (leucine rich pentatricopeptide repeat containing): Congenital lactic acidosis, Saguenay-Lac-Saint-Jean type (ORPHA:70472, frequent)
- MCOLN1 (mucolipin TRP cation channel 1): mucolipidosis type IV (OMIM:252650)
- MICOS13 (mitochondrial contact site and cristae organizing system subunit 13): combined oxidative phosphorylation deficiency 37 (OMIM:618329, 1/1)
- MT-TL2 (mitochondrially encoded tRNA leucine 2 (CUN)): Alternating hemiplegia of childhood (ORPHA:2131, occasional)
- MTFMT (mitochondrial methionyl-tRNA formyltransferase): combined oxidative phosphorylation defect type 15 (OMIM:614947, 3/3)
- MYORG (myogenesis regulating glycosidase): Bilateral striopallidodentate calcinosis (ORPHA:1980, frequent)
- NAA60 (N-alpha-acetyltransferase 60, NatF catalytic subunit): Bilateral striopallidodentate calcinosis (ORPHA:1980, frequent)
- NAGLU (N-acetyl-alpha-glucosaminidase): mucopolysaccharidosis type 3B (OMIM:252920)
- NDUFA6 (NADH:ubiquinone oxidoreductase subunit A6): mitochondrial complex I deficiency, nuclear type 33 (OMIM:618253)
- NHLRC1 (NHL repeat containing E3 ubiquitin protein ligase 1): Lafora disease 2 (OMIM:620681, 18/22)
- PDGFB (platelet derived growth factor subunit B): Bilateral striopallidodentate calcinosis (ORPHA:1980, frequent)
- PDGFRB (platelet derived growth factor receptor beta): Bilateral striopallidodentate calcinosis (ORPHA:1980, frequent); skeletal overgrowth-craniofacial dysmorphism-hyperelastic skin-white matter lesions syndrome (OMIM:616592)
- POLG (DNA polymerase gamma, catalytic subunit): Spinocerebellar ataxia with epilepsy (ORPHA:254881, frequent)
- PSAP (prosaposin): Krabbe disease due to saposin A deficiency (OMIM:611722, 1/1); Infantile Krabbe disease (ORPHA:206436, very frequent)
- PTS (6-pyruvoyltetrahydropterin synthase): BH4-deficient hyperphenylalaninemia A (OMIM:261640)
- QDPR (quinoid dihydropteridine reductase): dihydropteridine reductase deficiency (OMIM:261630)
- RAB27A (RAB27A, member RAS oncogene family): Griscelli syndrome type 2 (OMIM:607624, occasional)
- RHOBTB2 (Rho related BTB domain containing 2): Alternating hemiplegia of childhood (ORPHA:2131, occasional)
- RNU4ATAC (RNA, U4atac small nuclear): microcephalic osteodysplastic primordial dwarfism type I (OMIM:210710, 1/10)
- RRM2B (ribonucleotide reductase regulatory TP53 inducible subunit M2B): mitochondrial DNA depletion syndrome 8a (OMIM:612075)
- RRP12 (ribosomal RNA processing 12 homolog): Bilateral striopallidodentate calcinosis (ORPHA:1980, frequent)
- SCN2A (sodium voltage-gated channel alpha subunit 2): Alternating hemiplegia of childhood (ORPHA:2131, occasional)
- SLC13A3 (solute carrier family 13 member 3): leukoencephalopathy, acute reversible, with increased urinary alpha-ketoglutarate (OMIM:618384, 2/2)
- SLC1A3 (solute carrier family 1 member 3): Alternating hemiplegia of childhood (ORPHA:2131, occasional)
- SLC20A2 (solute carrier family 20 member 2): Bilateral striopallidodentate calcinosis (ORPHA:1980, frequent)
- SLC2A1 (solute carrier family 2 member 1): Alternating hemiplegia of childhood (ORPHA:2131, occasional)
- SLC39A14 (solute carrier family 39 member 14): hypermanganesemia with dystonia 2 (OMIM:617013, 1/9)
- SMPD1 (sphingomyelin phosphodiesterase 1): Infantile neurovisceral acid sphingomyelinase deficiency (ORPHA:77292, frequent)
- SYNJ1 (synaptojanin 1): developmental and epileptic encephalopathy, 53 (OMIM:617389, 7/7)
- TIMMDC1 (translocase of inner mitochondrial membrane domain containing 1): mitochondrial complex I deficiency, nuclear type 31 (OMIM:618251)
- TINF2 (TERF1 interacting nuclear factor 2): Revesz syndrome (OMIM:268130)
- TREX1 (three prime repair exonuclease 1): Retinal vasculopathy with cerebral leukoencephalopathy and systemic manifestations (ORPHA:247691, occasional)
- VCP (valosin containing protein): Adult-onset distal myopathy due to VCP mutation (ORPHA:329478, frequent)
- XPR1 (xenotropic and polytropic retrovirus receptor 1): Bilateral striopallidodentate calcinosis (ORPHA:1980, frequent)

Further genes annotated to more specific terms (16):
ABAT ARSA BSCL2 CNTNAP2 CYP27A1 GLB1 GRN HEXB KCTD7 MECP2 PMPCA SDHA SDHAF1 SDHB SDHD SUMF1

Identifier: HP:0002344
Synonyms: Neurologic deterioration; Neurologic deterioration, progressive; Progressive mental deterioration; Progressive neurodegeneration; Worsening neurological symptoms
Parent terms: is a Mental deterioration
Child terms with annotated genes: Progressive language deterioration (3); Progressive psychomotor deterioration (14); Rapid neurologic deterioration (1)
